ZNF704 (zinc finger protein 704)
Homo sapiens, ChEA3 tissue library, cervix

Content: genes co-expressed with the factor in samples of this tissue

Co-expressed genes (300):
GSN, CYP7B1, NYNRIN, LOXL1, ESR1, MYLK, LTBP2, BGN, SULF1, ZNF532, TAGLN, VIM, CYS1, LRIG1, COL8A2, PRR16, MXRA5, SGCD, MYO1D, TRIB2, XG, HPSE2, HHIPL1, MAGEL2, PNMA8B,
MFGE8, THBS2, AEBP1, ISLR, HYDIN2, CCDC80, GRIA3, FRZB, COL6A1, MOXD1, LRRN1, GNA14, PDZRN3, KDR, LRFN5, ALDH1A2, NREP, TENM4, JCAD, COL6A2, TSPAN9, PDGFRB, SCN5A, ASPN, PTPN21,
AKAP19, FIBIN, IL33, THY1, MGP, MEGF10, KIAA1755, DCHS1, COL21A1, TP53INP1, NR2F2, MDK, MFAP5, MAP1B, LAYN, PKD2, C1QTNF7, SNCAIP, COL6A3, ADCY8, RSPO1, DACT1, ZNF521, DPP4, ANK2,
TMEM132D, CADPS2, ADAMTS7, CSRNP3, TMEM252, RCAN2, FAP, PDGFC, ABCA9, POSTN, GPNMB, MFAP4, GREM1, LRRC17, DIP2C, SLC7A8, ANKRD35, NDN, ACSS3, EMILIN1, NFASC, MXRA5Y, CSDC2, PKIG, COL14A1,
CTHRC1, PLEKHA4, TEK, RSPO2, PTN, PCDHGA3, TCF4, SGIP1, COL1A1, SFRP1, SETBP1, SERPING1, CHRM2, CCL11, TMEM215, OLFML3, CORO2B, CATSPERT, NEFM, SFRP4, PRSS35, AR, F2R, PRLR, IL17RD,
PDE5A, STMN2, COL6A6, NAP1L3, AMOT, EPHB6, HSPB2-C11orf52, C1QTNF5, TMEM204, RECK, ARHGAP31, RXFP1, MITF, PDGFD, SPATA18, RNF144A, EPS8, TMEM35A, ADGRL4, MAP4K5, PLXDC2, BOC, MMP16, APBB1, DACH1,
MAF, KIDINS220, GPRASP1, PCDHGB2, SELENOP, MAPK10, SNAP91, PLPP4, ADAM33, EDA2R, SPON2, C14orf132, ZNF135, LUM, CCDC178, NIPAL2, ST8SIA2, PCDHB5, BRINP1, HMCN1, STON1, CASP12, HEPH, PCDHGA12, SRPX2,
PBXIP1, APPL2, KIF3C, METTL24, CTSK, KRTAP1-5, TRHDE, KCNT2, RASL12, LRP1, TMEM200A, HIC1, PAMR1, DOK5, TRO, FNDC1, CLIP2, PCDHGA4, SSC5D, SNX30, COL13A1, DIXDC1, FMOD, ASTN1, PLEKHH2,
DPYSL3, TUBA1A, PALLD, CDO1, PPFIA2, HSPB2, DNAI3, SPOCK1, KCNK2, EYA2, FOXO1, LRCH2, DDAH2, TMSB15A, PTK7, PARVA, RBM24, NLGN1, ZNF502, GPRASP2, FNDC4, MMP3, CLIC4, RP11-578F21.10, TSHZ3,
CTSO, CTTNBP2, SCN2A, MMP23A, PCDHGB4, PTGDR, RPS6KA2, PCDHGB7, ALDH1A1, OLFML1, ETV1, KCND2, GAS7, CNRIP1, CPXM1, ARHGAP24, RARB, MICAL1, TCEAL7, LYNX1, CDH13, GTF2A1L, TPST1, SPARCL1, TAFA5,
PTGFR, FAT3, TSPYL5, PCDH18, STAT2, CYBRD1, RAB9B, JAZF1, PCDH10, CDH11, ABCA6, MMP2, TRPA1, PCDHGA11, TMEFF1, KANK2, EFEMP2, NRP2, ZNF454, BNC2, ZCCHC24, SASH1, SEMA3C, TSPAN11, BACE1,
IL6ST, TIMP2, C1S, MTCL3, LARGE1, MAP1A, ITPKB, RND3, CALD1, SCUBE2, TCEAL5, UBL3, IRAG1, SH3PXD2B, SLC2A12, IGDCC4, BMPR2, LIMS4, OR7E102P, TNFSF12, PGM5, PCDHA6, LOC100421166, ASAP3, C1orf21
